Organism: Homo sapiens
Source: miEAA, miRTarBase mature

microRNAs (1):
hsa-miR-218-5p

microRNA set: CREB3L1
